Organism: Xenopus tropicalis
Source: Alliance of Genome Resources disease annotations
Evidence codes: IEA electronic annotation

Associated genes (17):
- ahi1 (Abelson helper integration site 1): implicated via orthology, IEA based on Ahi1 (Mmu)
- b9d1 (B9 protein domain 1): implicated via orthology, IEA based on mksr-1 (Cel)
- cep290 (centrosomal protein 290): implicated via orthology, IEA based on Cep290 (Mmu)
- cntrl (centriolin): implicated via orthology, IEA based on Cntrl (Mmu)
- iqcb1 (IQ motif containing B1): implicated via orthology, IEA based on IQCB1 (Hsa)
- itf54 (intraflagellar transport 54): implicated via orthology, IEA based on ift54 (Dre)
- nphp1: implicated via orthology, IEA based on NPHP1 (Hsa), nphp-1 (Cel)
- nphp3: implicated via orthology, IEA based on NPHP3 (Hsa)
- nphp4 (nephrocystin 4): implicated via orthology, IEA based on NPHP4 (Hsa), nphp-4 (Cel)
- nphp4.2: implicated via orthology, IEA based on NPHP4 (Hsa), nphp-4 (Cel)
- rpgrip1l (RPGRIP1-like): implicated via orthology, IEA based on RPGRIP1L (Hsa)
- sdccag8 (serologically defined colon cancer antigen 8): implicated via orthology, IEA based on Sdccag8 (Mmu)
- slc41a1 (solute carrier family 41 member 1): implicated via orthology, IEA based on SLC41A1 (Hsa)
- tmem67 (transmembrane protein 67): implicated via orthology, IEA based on TMEM67 (Hsa)
- ttc21a (tetratricopeptide repeat domain 21A): implicated via orthology, IEA based on ift-139 (Cel)
- ttc21b (tetratricopeptide repeat domain 21B): implicated via orthology, IEA based on ift-139 (Cel)
- wwtr1 (WW domain containing transcription regulator 1): implicated via orthology, IEA based on Wwtr1 (Mmu)

Further genes annotated to more specific terms (11):
anks6, cep164, cep83, dcdc2, glis2, invs, mapkbp1, nek8, wdr19, xpnpep3, znf423

Disease: nephronophthisis
A kidney disease that is characterized by a chronic tubulointerstitial nephritis that progress to terminal renal failure during the second decade (juvenile form) or before the age of 5 years (infantile form) resulting from dysfunction of ciliary proteins (ciliopathy).
Identifier: DOID:12712
Synonyms: medullary cystic disease; medullary cystic kidney
Parent terms: is a autosomal recessive disease; is a cystic kidney disease
Child terms with annotated genes: nephronophthisis 1 (1); nephronophthisis 2 (1); nephronophthisis 3 (1); nephronophthisis 4 (2); nephronophthisis 7 (1); nephronophthisis-like nephropathy 1 (1); nephronophthisis 11 (1); nephronophthisis 12 (1); nephronophthisis 9 (1); nephronophthisis 13 (1); nephronophthisis 14 (1); nephronophthisis 15 (1); nephronophthisis 16 (1); nephronophthisis 18 (1); nephronophthisis 19 (1); nephronophthisis 20 (1)
